Gene list: PMC8614154-JEM 20210836 TableS2.docx-0-Top 25 Down-Regulated Genes
Species: Homo sapiens
Database: Enrichr library Rummagene signatures
Study: PMC8614154
Set type: gene sets mined from supplementary tables of open-access papers
Resource: https://rummagene.com/

Labelled down (28):
MME, MGST1, ANPEP, POSTN, IGFBP7, PXDN, HTRA1, DAZ3, BEX2, SLC16A2, GAS6, SLC38A5, DAZ4, DAZL, DAZ2, NEXN, MLPH, DKK1, CYBRD1, SLC16A3, FZD6, DAZ1, BEX1, CLDN11, DKK3,
CDH10, AS3MT, THY1
